# Smad2 (SMAD family member 2)

Organism: Mus musculus
Source: TransmiR v3, ChIP-seq

Level 1: binding at a predicted promoter (160):
mmu-mir-3473e, mmu-mir-6391, mmu-mir-9-1, mmu-mir-181c, mmu-mir-343, mmu-mir-138-2, mmu-mir-1946b, mmu-mir-6407, mmu-mir-8120, mmu-mir-6405, mmu-mir-25, mmu-mir-3083b, mmu-mir-3960, mmu-mir-92b, mmu-mir-6927, mmu-mir-1931, mmu-mir-7012, mmu-mir-12187, mmu-mir-196a-1, mmu-mir-3075, mmu-mir-7659, mmu-mir-188, mmu-mir-8109, mmu-mir-7060, mmu-mir-125b-1,
mmu-mir-135a-1, mmu-mir-6377, mmu-mir-1945, mmu-mir-6368, mmu-mir-6374, mmu-mir-7004, mmu-mir-128-2, mmu-mir-7687, mmu-mir-29b-1, mmu-mir-5615-1, mmu-mir-125b-2, mmu-mir-8114, mmu-mir-7062, mmu-mir-695, mmu-mir-214, mmu-mir-12198, mmu-mir-106b, mmu-mir-18a, mmu-mir-126a, mmu-mir-5617, mmu-mir-5046, mmu-mir-3097, mmu-mir-7b, mmu-mir-135a-2, mmu-mir-9-3,
mmu-mir-5098, mmu-mir-100, mmu-mir-500, mmu-mir-7063, mmu-mir-7002, mmu-mir-19b-1, mmu-mir-12182, mmu-mir-6546, mmu-mir-688, mmu-mir-7054, mmu-mir-106a, mmu-mir-101c, mmu-mir-145a, mmu-mir-137, mmu-mir-8091, mmu-mir-8108, mmu-mir-331, mmu-mir-1936, mmu-mir-429, mmu-mir-7673, mmu-mir-19b-2, mmu-mir-6974, mmu-mir-12193, mmu-mir-7658, mmu-mir-20b,
mmu-mir-204, mmu-mir-12195, mmu-mir-5136, mmu-mir-7653, mmu-mir-92a-2, mmu-mir-5625, mmu-mir-1895, mmu-mir-2861, mmu-mir-5118, mmu-mir-12197, mmu-mir-3063, mmu-mir-3095, mmu-mir-9768, mmu-mir-6416, mmu-mir-200a, mmu-mir-12191, mmu-mir-10a, mmu-mir-20a, mmu-mir-3076, mmu-mir-1968, mmu-mir-7681, mmu-mir-8105, mmu-mir-28a, mmu-mir-760, mmu-mir-1970c,
mmu-mir-6932, mmu-mir-143, mmu-mir-29a, mmu-mir-6240, mmu-mir-339, mmu-mir-6899, mmu-mir-7118, mmu-mir-684-2, mmu-mir-12196, mmu-mir-338, mmu-mir-93, mmu-mir-1963, mmu-mir-7212, mmu-mir-6347, mmu-mir-12201, mmu-mir-1942, mmu-mir-3098, mmu-mir-7023, mmu-mir-344d-1, mmu-mir-7685, mmu-mir-5103, mmu-let-7a-2, mmu-mir-873a, mmu-mir-153, mmu-mir-200b,
mmu-mir-7055, mmu-mir-7040, mmu-mir-7227, mmu-mir-5620, mmu-mir-26b, mmu-mir-501, mmu-mir-7022, mmu-mir-3967, mmu-mir-6977, mmu-mir-181d, mmu-mir-3089, mmu-mir-199a-2, mmu-mir-692-1, mmu-mir-129-1, mmu-mir-19a, mmu-mir-7039, mmu-mir-5129, mmu-mir-362, mmu-mir-135b, mmu-mir-876, mmu-mir-6995, mmu-mir-6236, mmu-mir-18b, mmu-mir-6402, mmu-mir-92a-1,
mmu-mir-17, mmu-mir-3093, mmu-mir-5112, mmu-mir-532, mmu-mir-7225, mmu-mir-12178, mmu-mir-344d-2, mmu-mir-363, mmu-mir-326, mmu-mir-12181

Level 2: binding at a promoter supported by high-throughput data (185):
mmu-mir-3061, mmu-mir-132, mmu-mir-5618, mmu-mir-3473d, mmu-mir-7061, mmu-mir-1930, mmu-mir-1956, mmu-mir-6952, mmu-mir-6920, mmu-mir-7663, mmu-mir-378a, mmu-mir-30e, mmu-mir-3108, mmu-mir-7037, mmu-let-7f-1, mmu-mir-704, mmu-mir-3094, mmu-mir-7a-1, mmu-mir-6931, mmu-mir-290a, mmu-mir-99b, mmu-mir-8102, mmu-mir-423, mmu-mir-6943, mmu-mir-5123,
mmu-mir-744, mmu-mir-6921, mmu-mir-1191a, mmu-mir-210, mmu-mir-7675, mmu-mir-3101, mmu-mir-1967, mmu-mir-7005, mmu-mir-5125, mmu-mir-292a, mmu-mir-6971, mmu-mir-3535, mmu-mir-30a, mmu-mir-6990, mmu-mir-291a, mmu-mir-5122, mmu-mir-6965, mmu-mir-301a, mmu-mir-5134, mmu-mir-6900, mmu-mir-1948, mmu-mir-6984, mmu-mir-7031, mmu-mir-6905, mmu-mir-3084-1,
mmu-mir-7115, mmu-mir-721, mmu-mir-27b, mmu-let-7a-1, mmu-let-7d, mmu-mir-212, mmu-mir-125a, mmu-mir-1957a, mmu-mir-7669, mmu-mir-6371, mmu-mir-1929, mmu-mir-302b, mmu-mir-1896, mmu-mir-5128, mmu-mir-6922, mmu-mir-23a, mmu-mir-1894, mmu-mir-1291, mmu-mir-6967-1, mmu-mir-1982, mmu-mir-101b, mmu-mir-7029, mmu-mir-302c, mmu-mir-6979, mmu-mir-345,
mmu-let-7e, mmu-mir-6986, mmu-mir-5131, mmu-mir-7238, mmu-mir-7657, mmu-mir-709, mmu-mir-30c-1, mmu-mir-27a, mmu-mir-3618, mmu-mir-7674, mmu-mir-1843a, mmu-mir-8107, mmu-mir-5709, mmu-mir-6951, mmu-mir-7021, mmu-mir-291b, mmu-mir-7237, mmu-mir-3064, mmu-mir-6541, mmu-mir-1960, mmu-mir-2139, mmu-mir-21a, mmu-mir-3572, mmu-mir-3087, mmu-mir-5124a,
mmu-mir-6938, mmu-mir-7670, mmu-mir-7655, mmu-mir-302d, mmu-mir-598, mmu-mir-7651, mmu-mir-6769b, mmu-mir-7033, mmu-mir-6898, mmu-mir-295, mmu-mir-3060, mmu-mir-367, mmu-mir-686, mmu-mir-6958, mmu-mir-3102, mmu-mir-29c, mmu-mir-293, mmu-mir-26a-2, mmu-mir-7073, mmu-mir-7024, mmu-mir-6999, mmu-mir-6387, mmu-mir-29b-2, mmu-mir-294, mmu-mir-1955,
mmu-mir-1306, mmu-mir-6970, mmu-mir-6926, mmu-mir-8092, mmu-mir-1947, mmu-mir-6997, mmu-mir-707, mmu-mir-6418, mmu-mir-7219, mmu-mir-711, mmu-mir-302a, mmu-mir-7090, mmu-mir-6915, mmu-mir-6400, mmu-mir-3077, mmu-mir-1893, mmu-mir-6403, mmu-mir-24-2, mmu-mir-7026, mmu-mir-693, mmu-mir-8103, mmu-mir-350, mmu-mir-5114, mmu-mir-7081, mmu-mir-6913,
mmu-mir-24-1, mmu-mir-6954, mmu-mir-3092, mmu-mir-31, mmu-mir-30c-2, mmu-mir-6910, mmu-mir-6998, mmu-mir-23b, mmu-mir-7665, mmu-mir-546, mmu-mir-3473g, mmu-mir-6966, mmu-mir-7117, mmu-mir-697, mmu-mir-8098, mmu-mir-664, mmu-mir-6914, mmu-mir-6907, mmu-mir-7036b, mmu-mir-6963, mmu-mir-5619, mmu-mir-8112, mmu-mir-7652, mmu-mir-101a, mmu-mir-5106,
mmu-mir-7074, mmu-mir-6944, mmu-mir-8104, mmu-mir-1938, mmu-mir-7578, mmu-mir-6962, mmu-mir-33, mmu-mir-7003, mmu-mir-107, mmu-mir-5615-2
